GO term: tRNA-specific adenosine deaminase activity
Species: Arabidopsis thaliana
Database: Gene Ontology annotations
Description: Catalysis of the reaction: adenosine + H2O = inosine + NH4+, in a tRNA molecule.
Identifier: GO:0008251
Synonyms: tRNA-adenosine deaminase activity
Parent terms: is a adenosine deaminase activity; is a catalytic activity, acting on a tRNA
Child terms with annotated genes: tRNA-specific adenosine-37 deaminase activity (1); tRNA-specific adenosine-34 deaminase activity (3)
Aspect: molecular function
Evidence codes: IBA biological aspect of ancestor; IDA direct assay; IEA electronic annotation; IMP mutant phenotype

Genes annotated directly (4):
- TADA (tRNA arginine adenosine deaminase): enables, IDA PMID:19460869; IMP PMID:19460869; IEA; IBA
- AT1G01760 (denosine deaminases acting on tRNA): enables, IMP PMID:23355609; IBA
- EMB2820 (Cytidine/deoxycytidylate deaminase family protein): enables, IMP PMID:25315605
- emb2191 (Cytidine/deoxycytidylate deaminase family protein): enables, IMP PMID:25315605
